Organism: Xenopus tropicalis
Source: Gene Ontology annotations
Aspect: cellular component
Evidence codes: IBA biological aspect of ancestor; IEA electronic annotation; ISS sequence or structural similarity

Genes annotated directly (2):
- timm29: part of, IEA; IBA
- timm22: part of, IEA; ISS

GO term: TIM22 mitochondrial import inner membrane insertion complex
A multi-subunit complex embedded in the mitochondrial inner membrane that mediates the inner membrane insertion of multi-transmembrane spanning proteins that contain internal targeting elements. In yeast cells, TIM22 is a 300-kDa complex, consisting of four membrane integral subunits, Tim22, Tim54, Tim18 and Sdh3, and a peripheral chaperone complex consisting of the small TIM proteins, Tim9-Tim10-Tim12.
Identifier: GO:0042721
Synonyms: mitochondrial inner membrane protein insertion complex; Tim22 complex
Parent terms: is a inner mitochondrial membrane protein complex
